Organism: Mus musculus
Source: Gene Ontology annotations
Aspect: biological process
Evidence codes: IEA electronic annotation; ISO sequence orthology

Genes annotated directly (1):
- Npy (neuropeptide Y): involved in, ISO; IEA

GO term: regulation of nerve growth factor production
Any process that modulates the frequency, rate, or extent of production of nerve growth factor (NGF).
Identifier: GO:0032903
Synonyms: regulation of beta-nerve growth factor production; regulation of NGF production
Parent terms: is a regulation of neurotrophin production
Regulates: regulates nerve growth factor production
